Organism: Mus musculus
Source: Gene Ontology annotations
Aspect: cellular component
Evidence codes: IBA biological aspect of ancestor; IDA direct assay; IEA electronic annotation; ISO sequence orthology

Genes annotated directly (4):
- Pold1: part of, IDA PMID:11595739; IBA; ISO; IEA
- Pold2: part of, IDA PMID:11595739; IBA; ISO; IEA
- Pold3: part of, IDA PMID:11595739; IEA; IBA; ISO
- Pold4: part of, IBA; IEA; ISO

GO term: delta DNA polymerase complex
A multimeric DNA polymerase enzyme complex which differs in composition amongst species; in humans it is a heterotetramer of four subunits of approximately 125, 50, 68 and 12kDa, while in S. cerevisiae, it has three different subunits which form a heterotrimer, and the active enzyme is a dimer of this heterotrimer. Functions in DNA replication, mismatch repair and excision repair.
Identifier: GO:0043625
Synonyms: delta-DNA polymerase complex
Parent terms: is a DNA polymerase complex; is a nuclear protein-containing complex; part of nuclear replisome
